DNA-directed RNA polymerase activity
Candidozyma auris, Gene Ontology annotations

Catalysis of the reaction: nucleoside triphosphate + RNA(n) = diphosphate + RNA(n+1). Utilizes a DNA template, i.e. the catalysis of DNA-template-directed extension of the 3'-end of an RNA strand by one nucleotide at a time. Can initiate a chain 'de novo'.

Identifier: GO:0003899
Parent terms: is a 5'-3' RNA polymerase activity
Aspect: molecular function
Evidence codes: IEA electronic annotation

Genes annotated directly (1):
- B9J08_003131: contributes to, IEA

Genes annotated directly: enables, IEA (40):
B9J08_004679, CJI97_003203, B9J08_004325, CJI97_001267, CJI97_000945, B9J08_001979, B9J08_004222, B9J08_005010, CJI97_004287, B9J08_003780, B9J08_005110, CJI97_001027, B9J08_003425, CJI97_001472, CJI97_001572, CJI97_005194, CJI97_003317, B9J08_002787, CJI97_001350, CJI97_001323, CJI97_003852, B9J08_005038, CJI97_004773, CJI97_005122, CJI97_004141,
CJI97_005093, RPB1, CJI97_000194, CJI97_001065, B9J08_001134, B9J08_001337, CJI97_001067, CJI97_004652, B9J08_001495, CJI97_000722, CJI97_004388, CJI97_001109, CJI97_002842, B9J08_000192, CJI97_004082

Genes annotated directly: enables, IEA | contributes to, IEA (5):
RPB2, B9J08_003940, B9J08_004073, B9J08_000215, B9J08_004169
